Organism: Caenorhabditis elegans
Source: WormBase development annotations

Genes expressed at this stage: WBPaper00040986 (56):
alr-1, ama-1, attf-4, C25D7.10, C50F7.5, cdc-5L, ceh-16, ceh-21, ceh-41, ceh-43, ceh-6, cep-1, cnd-1, dhhc-10, die-1, dsl-1, egl-27, egl-5, elt-1, elt-6, eor-1, F21D5.9, fkh-4, gadr-1, ges-1,
glp-1, lin-26, lin-39, lsy-27, mab-5, madf-10, mnm-2, moe-3, myrf-2, nfyb-1, nhr-171, nhr-23, nhr-25, nhr-49, nhr-68, nhr-69, pal-1, pgp-3, pha-4, R144.3, rad-54.L2, rbm-26, saeg-2, sdz-28, sup-37,
swsn-7, tbx-8, tps-2, ttx-3, unc-130, zip-8

Life stage: 358 min post first-cleavage Ce
The time period encompassing the 358th minute post first cleavage at 20 Centigrade with respect to Sulston's lineage tree.
Identifier: WBls:0000469
Parent terms: is a occurrent; is a C. elegans life stage occurring during bean embryo; part of bean embryo Ce
